GO term: P-body
Species: Xenopus tropicalis
Database: Gene Ontology annotations
Description: A focus in the cytoplasm where mRNAs may become inactivated by decapping or some other mechanism. Protein and RNA localized to these foci are involved in mRNA degradation, nonsense-mediated mRNA decay (NMD), translational repression, and RNA-mediated gene silencing.
Identifier: GO:0000932
Synonyms: cytoplasmic mRNA processing body; P body
Parent terms: is a cytoplasmic ribonucleoprotein granule
Aspect: cellular component
Evidence codes: IBA biological aspect of ancestor; IEA electronic annotation; ISS sequence or structural similarity

Genes annotated directly (6):
- cnot1 (CCR4-NOT transcription complex subunit 1): located in, ISS | is active in, IBA
- ddx6 (DEAD-box helicase 6): located in, ISS; IEA | is active in, IBA
- dis3l2 (DIS3 like 3'-5' exoribonuclease 2): located in, ISS; IEA | is active in, IBA
- lin28a (lin-28 homolog A): located in, ISS; IEA
- pnrc2 (proline rich nuclear receptor coactivator 2): located in, ISS; IEA
- shfl (shiftless antiviral inhibitor of ribosomal frameshifting): located in, ISS; IEA

Genes annotated directly: located in, IEA (18):
ago3, mov10, ythdf2, zfp36, btbd1, ago1, ago2, ago4, rc3h1, pum1, ythdf3, MGC89871, csde1, lsm14a, eif4e2, XB5951253, pum2, ythdf1

Genes annotated directly: located in, IEA | is active in, IBA (9):
- lsm1 (LSM1 homolog, mRNA degradation associated)
- edc3 (enhancer of mRNA decapping 3)
- btbd2 (BTB domain containing 2)
- trim71 (tripartite motif containing 71, E3 ubiquitin protein ligase)
- edc4 (enhancer of mRNA decapping 4)
- pan3 (poly(A) specific ribonuclease subunit PAN3)
- pan2 (poly(A) specific ribonuclease subunit PAN2)
- cnot3 (CCR4-NOT transcription complex subunit 3)
- dcp2 (decapping mRNA 2)

Genes annotated directly: is active in, IBA (18):
cnot2 cnot8 cnot9 dcp1a dcp1b dcps ifngr1 limd1 lsm2 lsm3 lsm4 lsm6 patl2 samd4b tnrc6a tnrc6b tnrc6c wtip
